# nevoid basal cell carcinoma syndrome

Organism: Xenopus tropicalis
Source: Alliance of Genome Resources disease annotations
Evidence codes: IEA electronic annotation

A syndrome characterized by multiple early-onset basal cell carcinoma, multiple jaw keratocysts and skeletal abnormalities.

Associated genes (5):
- gli1 (GLI family zinc finger 1): marker via orthology, IEA based on GLI1 (Hsa)
- ptch1 (patched 1): implicated via orthology, IEA based on PTCH1 (Hsa), Ptch1 (Mmu) | marker via orthology, IEA based on PTCH1 (Hsa)
- shh (sonic hedgehog): implicated via orthology, IEA based on Shh (Mmu)
- smo (smoothened, frizzled class receptor): marker via orthology, IEA based on SMO (Hsa)
- sufu (SUFU negative regulator of hedgehog signaling): implicated via orthology, IEA based on Sufu (Mmu)

Identifier: DOID:2512
Synonyms: basal cell nevus syndrome; BCNS; fifth phacomatoses; fifth phacomatosis; Gorlin-Goltz syndrome; Gorlin syndrome
Parent terms: is a bone development disease; is a syndrome; is a Odontogenic Cysts; is a Multiple Abnormalities; is a Multiple Basal Cell Carcinoma
Child terms with annotated genes: nevoid basal cell carcinoma syndrome 1 (1); nevoid basal cell carcinoma syndrome 2 (1)
